ENOX2
Homo sapiens, miEAA, NPInter mature

microRNAs (11):
hsa-miR-126-3p hsa-miR-129-5p hsa-miR-1321 hsa-miR-136-3p hsa-miR-149-3p hsa-miR-2113 hsa-miR-33a-3p hsa-miR-33b-3p hsa-miR-374b-3p hsa-miR-4327 hsa-miR-758-3p
